Relations of Homo sapiens GAB4 in curated interaction databases, through Pathway Commons

GAB4 interacts with DVL2 (BioGRID) [PMID 34299191].